negative regulation of signal transduction
Gallus gallus, Gene Ontology annotations

Any process that stops, prevents, or reduces the frequency, rate or extent of signal transduction.

Identifier: GO:0009968
Synonyms: down regulation of signal transduction; down-regulation of signal transduction; downregulation of signal transduction
Parent terms: is a regulation of signal transduction; is a negative regulation of cell communication; is a negative regulation of signaling; is a negative regulation of response to stimulus
Regulates: negatively regulates signal transduction
Child terms with annotated genes: negative regulation of cytokine-mediated signaling pathway (35); negative regulation of platelet-derived growth factor receptor signaling pathway (3); negative regulation of receptor guanylyl cyclase signaling pathway (3); negative adaptation of signaling pathway (8); termination of signal transduction (1); negative regulation of Wnt signaling pathway (99); negative regulation of vascular endothelial growth factor receptor signaling pathway (8); negative regulation of lipopolysaccharide-mediated signaling pathway (7); negative regulation of toll-like receptor signaling pathway (9); negative regulation of toll-like receptor 2 signaling pathway (1); negative regulation of toll-like receptor 4 signaling pathway (6); negative regulation of toll-like receptor 5 signaling pathway (1); negative regulation of fibroblast growth factor receptor signaling pathway (10); negative regulation of insulin-like growth factor receptor signaling pathway (5); negative regulation of G protein-coupled receptor signaling pathway (38); negative regulation of Notch signaling pathway (16); negative regulation of Toll signaling pathway (1); negative regulation of smoothened signaling pathway (12); negative regulation of insulin receptor signaling pathway (16); negative regulation of antigen receptor-mediated signaling pathway (17); negative regulation of neurotrophin TRK receptor signaling pathway (2); negative regulation of growth hormone receptor signaling pathway (1); negative regulation of transmembrane receptor protein serine/threonine kinase signaling pathway (64); negative regulation of glutamate receptor signaling pathway (1); negative regulation of vascular endothelial growth factor signaling pathway (4); negative regulation of signal transduction in absence of ligand (5); negative regulation of ERBB signaling pathway (16); negative regulation of Fas signaling pathway (1); negative regulation of hepatocyte growth factor receptor signaling pathway (1); negative regulation of intracellular signal transduction (394); negative regulation of receptor signaling pathway via STAT (13); negative regulation of CD40 signaling pathway (1); negative regulation of integrin-mediated signaling pathway (1); negative regulation of apoptotic signaling pathway (94)
Aspect: biological process
Further genes annotated only to more specific terms: 692
Evidence codes: IBA biological aspect of ancestor; IEA electronic annotation; ISA sequence alignment

Genes annotated directly (3):
- ATVR1 (serine/threonine-protein kinase receptor): involved in, IEA; ISA PMID:10885742
- GGNBP2 (gametogenetin binding protein 2): involved in, IBA
- INPP5D (inositol polyphosphate-5-phosphatase D): involved in, IBA

Genes annotated directly: involved in, IEA (11):
- BRAP (BRCA1 associated protein)
- DDIT4 (DNA damage inducible transcript 4)
- DUSP3 (dual specificity phosphatase 3)
- ERBB3 (erb-b2 receptor tyrosine kinase 3)
- GSK3A (glycogen synthase kinase 3 alpha)
- HHIP (hedgehog interacting protein)
- LOC107051449 (beta-arrestin-1)
- OVOL3 (ovo like zinc finger 3)
- SFRP5 (secreted frizzled related protein 5)
- SOCS2 (suppressor of cytokine signaling 2)
- STK4 (serine/threonine kinase 4)
